# Cellular Response To Chemical Stress R-HSA-9711123

Organism: Homo sapiens
Source: Enrichr library Reactome 2022
Set type: genes taking part in a curated pathway
Resource: https://reactome.org/download-data

Genes (182):
ABCC1, AKT1, AKT2, AKT3, ALB, AQP8, ATF4, ATOX1, ATP7A, BLVRA, BLVRB, BRIP1, BTRC, CARM1, CCS, CDKN2A, CHD9, COX14, COX16, COX18, COX19, COX20, COX4I1, COX5A, COX5B,
COX6A1, COX6B1, COX6C, COX7A2L, COX7B, COX7C, COX8A, CREBBP, CSNK2A2, CSNK2B, CUL1, CUL3, CYBA, CYBB, CYCS, EP300, ERO1A, FABP1, FBXL17, GCLC, GCLM, GLYAT, GPX1, GPX2, GPX3,
GPX5, GPX6, GPX7, GPX8, GSK3B, GSR, GSTA1, GSTA3, GSTP1, HBA1, HDAC3, HELZ2, HM13, HMOX1, HMOX2, IDH1, KEAP1, LIN9, LRPPRC, MAFG, MAFK, MAP1LC3B, MBD4, MUL1, MYC,
NCF1, NCF2, NCF4, NCOA1, NCOA2, NCOA6, NCOR1, NCOR2, NFE2L2, NLRP3, NOTCH1, NOX4, NOX5, NPLOC4, NQO1, NUDT2, P4HB, PCDHB16, PHGDH, PPARA, PRDX1, PRDX2, PRDX3, PRDX5, PRKCD,
PSMA1, PSMA2, PSMA3, PSMA4, PSMA5, PSMA6, PSMA7, PSMA8, PSMB1, PSMB10, PSMB11, PSMB2, PSMB3, PSMB4, PSMB5, PSMB6, PSMB7, PSMB8, PSMB9, PSMC1, PSMC2, PSMC3, PSMC4, PSMC5, PSMC6,
PSMD10, PSMD11, PSMD12, PSMD13, PSMD14, PSMD2, PSMD3, PSMD4, PSMD5, PSMD6, PSMD7, PSMD8, PSMD9, PSME1, PSME2, PSME3, PSME4, PSMF1, PTK6, RBX1, RPS27A, RXRA, SCO1, SCO2, SEM1,
SESN1, SESN2, SIN3A, SIN3B, SKP1, SKP2, SLC7A11, SMARCD3, SOD1, SOD3, SQSTM1, SRXN1, STAP2, STAT3, SURF1, TACO1, TALDO1, TBL1X, TBL1XR1, TKT, TRIM21, TXN2, TXNIP, TXNRD1, TXNRD2,
UBA52, UBB, UBC, UBL4A, UBXN7, UFD1, VCP
